Set: transmembrane receptor protein tyrosine kinase activity (GO:0004714)
Species: Caenorhabditis elegans
Database: WormEnrichr library GO Molecular Function AutoRIF
Set type: genes linked to the term through PubMed papers that mention both

Genes (89):
- egl-20 (Protein Wnt)
- let-19 (Mediator of RNA polymerase II transcription subunit 13)
- wsp-1 (CRIB domain-containing protein)
- ddl-1 (WASH complex subunit homolog 3)
- daf-16 (Forkhead box protein O)
- hgrs-1 (Hepatocyte growth factor-regulated tyrosine kinase substrate)
- tln-1 (FERM domain-containing protein;I/LWEQ domain-containing protein;Talin central domain-containing protein)
- daf-18 (Phosphatidylinositol 3,4,5-trisphosphate 3-phosphatase and dual-specificity protein phosphatase daf-18)
- lin-1 (ETS domain-containing protein)
- akt-1 (Serine/threonine-protein kinase akt-1)
- sir-2.1 (NAD-dependent protein deacetylase sir-2.1)
- nca-2 (Ion transport domain-containing protein)
- rsks-1 (Ribosomal protein S6 kinase beta)
- age-1 (Phosphatidylinositol 3-kinase age-1)
- unc-68 (Ryanodine receptor)
- ins-6 (putative insulin-like peptide beta-type 5)
- lin-3 (EGF-like domain-containing protein;Protein lin-3)
- lin-18 (Inactive tyrosine-protein kinase RYK)
- acn-1 (Inactive angiotensin-converting enzyme-related protein)
- apl-1 (Amyloid-beta-like protein)
- sek-1 (Dual specificity mitogen-activated protein kinase kinase sek-1)
- lin-17 (Frizzled-4)
- plr-1 (putative E3 ubiquitin-protein ligase plr-1)
- sli-1 (E3 ubiquitin-protein ligase CBL)
- atg-2 (Autophagy-related protein 2)
- let-23 (Receptor tyrosine-protein kinase let-23;receptor protein-tyrosine kinase)
- lin-2 (Protein lin-2)
- vang-1 (Vang-like protein)
- rnf-1 (RING-type domain-containing protein)
- aakg-4 (CBS domain-containing protein)
- let-363 (Target of rapamycin homolog)
- atg-18 (Autophagy-related protein 18)
- unc-77 (Sodium leak channel NALCN)
- lin-7 (Protein lin-7 homolog)
- aakb-1 (5'-AMP-activated protein kinase subunit beta-1)
- ife-1 (Eukaryotic translation initiation factor 4E-1;eIF-4F 25 kDa subunit)
- daf-28 (uncharacterized protein)
- cam-1 (Tyrosine-protein kinase receptor cam-1)
- dpy-21 (Lysine-specific demethylase 9)
- pdk-1 (3-phosphoinositide-dependent protein kinase 1)
- chw-1 (CHp/Wrch Rho-like protein homolog)
- epg-6 (Ectopic P granules protein 6)
- sur-2 (Mediator of RNA polymerase II transcription subunit 23)
- ins-18 (INSulin related)
- gap-2 (Ras GTPase-activating protein gap-2)
- moa-1 (WSN domain-containing protein)
- par-5 (14-3-3 domain-containing protein;14-3-3-like protein 1)
- swsn-4 (SWI/SNF chromatin remodeling complex core catalytic subunit swsn-4)
- aakg-1 (CBS domain-containing protein)
- gap-3 (Ras-GAP domain-containing protein;SH2 domain-containing protein)
- cic-1 (Cyclin-C)
- moa-2 (Protein moa-2)
- lin-10 (Protein lin-10)
- unc-64 (Syntaxin-1A homolog)
- mpk-1 (Mitogen-activated protein kinase mpk-1)
- daf-12 (Nuclear hormone receptor HR3;Nuclear hormone receptor family member daf-12)
- aak-1 (5'-AMP-activated protein kinase catalytic subunit alpha-1)
- let-60 (Ras protein let-60)
- ida-1 (Receptor-type tyrosine-protein phosphatase-like ida-1)
- fzr-1 (Fizzy-related protein homolog)
- rict-1 (RICTOR_N domain-containing protein;Rapamycin-insensitive companion of mTOR domain-containing protein)
- pmk-1 (Mitogen-activated protein kinase pmk-1)
- epg-5 (Ectopic P granules protein 5)
- mtm-3 (Phosphatidylinositol-3,5-bisphosphate 3-phosphatase MTMR3)
- acr-16 (Acetylcholine receptor subunit alpha-type acr-16)
- cdk-8 (Cyclin-dependent kinase 8)
- vab-1 (Ephrin receptor 1)
- lin-35 (Retinoblastoma-like protein homolog lin-35)
- unc-34 (VASP tetramerization domain-containing protein;VASP_tetra domain-containing protein;WH1 domain-containing protein)
- aakg-5 (CBS domain-containing protein)
- ins-7 (Insulin-like peptide 7;putative insulin-like peptide beta-type 4)
- nhr-6 (Nuclear hormone receptor family member nhr-6)
- dpy-22 (Mediator of RNA polymerase II transcription subunit 12)
- gap-1 (C2 domain-containing protein;GTPase Activating Protein family;Ras GTPase-activating protein gap-1)
- erm-1 (Moesin/ezrin/radixin homolog 1)
- aak-2 (5'-AMP-activated protein kinase catalytic subunit alpha-2)
- cwn-1 (Protein Wnt-1)
- ddl-2 (WASH complex subunit homolog 1)
- dsh-1 (DiSHevelled related)
- hsf-1 (Heat shock transcription factor hsf-1)
- cwn-2 (Protein Wnt-2)
- daf-15 (Raptor N-terminal CASPase-like domain-containing protein)
- ptp-3 (Tyrosine-protein phosphatase Lar-like;protein-tyrosine-phosphatase)
- daf-2 (Insulin-like receptor subunit beta;Protein kinase domain-containing protein;receptor protein-tyrosine kinase)
- ins-1 (Insulin-like peptide INSL5)
- mdt-15 (Mediator of RNA polymerase II transcription subunit 15)
- mom-5 (Protein mom-5)
- akt-2 (Serine/threonine-protein kinase akt-2)
- daf-7 (Dauer larva development regulatory growth factor daf-7)
